Organism: Danio rerio
Source: Gene Ontology annotations
Aspect: cellular component
Evidence codes: IBA biological aspect of ancestor

Genes annotated directly (1):
- nup35 (nucleoporin 35): part of, IBA

GO term: nuclear pore nuclear basket
A filamentous, cage-like assembly on the nuclear face of the nuclear pore complex (NPC). In S. cerevisiae, Mlp1p and Mlp2p are two major components of the NPC nuclear basket. In vertebrates, Tpr is a major component.
Identifier: GO:0044615
Parent terms: is a nuclear protein-containing complex; part of nuclear pore
